Organism: Arabidopsis thaliana
Source: Gene Ontology annotations
Aspect: biological process
Evidence codes: IBA biological aspect of ancestor

Genes annotated directly (2):
- DMC1 (DNA repair (Rad51) family protein): involved in, IBA
- RAD51 (RAS associated with diabetes protein 51): involved in, IBA

Further genes annotated to more specific terms (1):
RAD51C

GO term: DNA recombinase assembly
The aggregation, arrangement and bonding together of strand exchange proteins (recombinases) into higher order oligomers on single-stranded DNA.
Identifier: GO:0000730
Synonyms: Rad51 nucleoprotein filament formation
Parent terms: is a protein-DNA complex assembly; is a DNA repair complex assembly; part of double-strand break repair via synthesis-dependent strand annealing
Child terms with annotated genes: meiotic DNA recombinase assembly (1)
